microRNA set: GO0045109 intermediate filament organization
Species: Homo sapiens
Database: miEAA, miRWalk GO mature

microRNAs (20):
- hsa-let-7b-5p
- hsa-let-7e-5p
- hsa-let-7f-5p
- hsa-miR-106b-5p
- hsa-miR-124-3p
- hsa-miR-1301-3p
- hsa-miR-138-5p
- hsa-miR-16-5p
- hsa-miR-17-3p
- hsa-miR-17-5p
- hsa-miR-186-5p
- hsa-miR-26b-5p
- hsa-miR-30a-5p
- hsa-miR-30c-5p
- hsa-miR-32-5p
- hsa-miR-335-5p
- hsa-miR-34a-5p
- hsa-miR-3605-3p
- hsa-miR-615-3p
- hsa-miR-9-5p
